# slc5a1

Organism: Homo sapiens
Source: Harmonizome dataset GeneRIF Biological Term Annotations
Set type: biological term
Association: gene-biological term associations from literature-supported statements describing functions of genes
Measurement: association by literature curation

solute carrier family 5 (sodium/glucose cotransporter), member 1. This gene encodes a member of the sodium-dependent glucose transporter (SGLT) family. The encoded integral membrane protein is the primary mediator of dietary glucose and galactose uptake from the intestinal lumen. Mutations in this gene have been associated with glucose-galactose malabsorption. Multiple transcript variants encoding different isoforms have been found for this gene. [provided by RefSeq, Jan 2012] (NCBI Entrez Gene Database, 6523)

Genes (3):
- PIKFYVE (phosphoinositide kinase, FYVE-type zinc finger containing)
- SGK1 (serum/glucocorticoid regulated kinase 1)
- SLC5A1 (solute carrier family 5 member 1)
